Organism: Gallus gallus
Source: Gene Ontology annotations
Aspect: molecular function
Evidence codes: IBA biological aspect of ancestor; IEA electronic annotation

Genes annotated directly (3):
- B9D1 (B9 domain containing 1): enables, IEA
- PTCH1 (patched 1): enables, IEA; IBA
- PTCH2 (patched 2): enables, IEA; IBA

GO term: hedgehog receptor activity
Combining with a member of the hedgehog protein family and transmitting the signal across the membrane to initiate a change in cell activity.
Identifier: GO:0008158
Synonyms: patched activity
Parent terms: is a transmembrane signaling receptor activity
